Pathway: 2'-deoxy-α-D-ribose 1-phosphate degradation
Species: Homo sapiens
Database: Biocyc, Enrichment Map gene sets
Identifier: PWY-7180

Genes (6):
ALDH1B1, ALDH3A1, ALDH3B1, ALDH3B2, DERA, PGM2
